Set: glial cell development (GO:0021782)
Species: Drosophila melanogaster
Database: FlyEnrichr library GO Biological Process 2018
Set type: genes annotated to a Gene Ontology biological process

Genes (35):
- cas (castor)
- CG13287 (uncharacterized protein)
- Cont (Contactin)
- cora (coracle)
- Dr (Drop)
- dup (double parked)
- fog (folded gastrulation)
- Galphai (G protein alpha subunit i)
- Galphao (G protein alpha subunit o)
- gcm (glial cells missing)
- gcm2 (gcm2)
- htl (heartless)
- kune (kune-kune)
- loco (locomotion defects)
- Mdr65 (Multi drug resistance 65)
- moody (moody)
- not (non-stop)
- Nrg (Neuroglian)
- nrv2 (nervana 2)
- Nrx-IV (Neurexin IV)
- pasi1 (pasiflora 1)
- pasi2 (pasiflora 2)
- pck (pickel)
- Pex1 (Peroxin 1)
- pyr (pyramus)
- rau (rau)
- repo (reversed polarity)
- salm (spalt major)
- Sdc (Syndecan)
- sinu (sinuous)
- stumps (stumps)
- sty (sprouty)
- svp (seven up)
- ths (thisbe)
- vnd (ventral nervous system defective)
